# mes-2 (Histone-lysine N-methyltransferase mes-2) (part 2 of 2)

Organism: Caenorhabditis elegans
Source: GTRD 18.06
Method: at least one ChIP-seq meta-cluster of the factor in the promoter, -1000 to +100 bp from the transcription start site

Bound genes, continued:
K08B12.7 K08B12.8 K08B5.2 K08B5.5 K08B5.t1 K08D10.13 K08D12.3 K08E7.11 K08E7.12 K08E7.t1 K08F11.6 K08F11.7 K08F4.14 K08F4.3 K08F9.4 K09A11.t1 K09C8.11 K09C8.t1 K09G1.1 K09H9.1 K09H9.7 K10B2.4 K10B3.5 K10C3.10 K10C3.9
K10C8.5 K10C8.t1 K10D2.5 K10H10.11 K10H10.14 K11C4.6 K11C4.7 K11D2.4 K11E4.10 K11E4.7 K11E4.9 K11E4.t2 K11E4.t3 K11E4.t5 K11E4.t6 K11H12.12 K11H12.13 K11H12.8 K11H12.t1 K11H3.11 K11H3.9 K11H3.t2 K12D12.5 K12G11.12 K12H4.10
K12H4.5 K12H4.t1 kars-1 kat-1 kbp-4 kbp-5 kcc-2 kcmf-1 kel-1 kel-3 kgb-1 kin-10 kin-3 kin-35 klc-1 kle-2 klp-11 klp-13 klp-16 klp-18 klp-19 knl-1 knl-2 knl-3 krr-1
kvs-3 lact-9 larp-1 larp-5 lars-1 latd-1 lbp-4 lcmt-1 ldp-1 lec-4 lec-6 lelo-4 lem-2 lem-3 lem-4 lep-2 let-504 let-630 let-70 let-716 let-754 let-92 let-99 lev-9 lfor-1
lgc-52 lgg-1 lgg-2 lgg-3 lgl-1 lhgd-1 lias-1 lid-1 lido-7 lig-1 lig-4 lim-8 lin-13 lin-15B lin-23 lin-25 lin-28 lin-35 lin-36 lin-38 lin-4 lin-40 lin-45 lin-46 lin-49
lin-5 lin-53 lin-54 lin-59 lin-61 lin-66 lin-7 lin-9 linc-103 linc-108 linc-118 linc-153 linc-2 linc-22 linc-27 linc-34 linc-38 linc-44 linc-50 linc-54 linc-60 linc-73 linc-78 linc-81 linc-82
linc-91 linc-92 lipl-5 lipl-7 lis-1 lit-1 LLC1.120 lmd-1 lmd-2 lmn-1 lmp-1 lmtr-3 lnkn-1 lpd-2 lpd-6 lpd-7 lpd-9 lrk-1 lron-10 lron-8 lrpr-1 lsd-1 lsm-1 lst-5 lst-6
lsy-12 lsy-13 lsy-2 ltah-1.1 ltah-1.2 ltd-1 lys-1 M01E10.5 M01E10.t2 M01E5.4 M01E5.8 M01E5.t1 M01F1.4 M01F1.9 M01G5.1 M01H9.3 M02B7.2 M02B7.7 M02D8.3 M02F4.t1 M02F4.t2 M03A8.6 M03C11.3 M03D4.78 M03F4.12
M04B2.11 M04B2.12 M04F3.2 M04F3.4 M106.6 M110.3 M142.5 M163.11 M163.19 M163.20 M163.t2 M18.6 M28.13 M57.1 M57.t1 M7.15 M70.5 M88.10 maa-1 mab-20 madd-3 madf-10 madf-11 madf-2 madf-8
maea-1 mafr-1 mai-2 mak-2 malt-1 manf-1 mans-3 maph-1.1 marb-1 mars-1 mask-1 mat-1 math-33 mau-2 mbk-1 mboa-7 mbtr-1 mca-2 mccc-1 mcd-1 mcm-10 mcm-2 mcm-3AP mcm-4 mcm-7
mcrs-1 mdf-1 mdf-2 mdh-2 mdt-1.2 mdt-18 mdt-19 mdt-22 mdt-26 mdt-6 mdt-8 mdt-9 mec-6 mef-2 mek-1 mekk-3 mel-46 melo-2 memb-1 mep-1 mes-4 mes-6 mesp-1 met-1 metl-1
metl-2 metr-1 mev-1 mex-1 mff-2 mfsd-13.1 mgrn-1 mib-1 mics-1 micu-1 micu-3 mif-3 mif-4 mig-22 mig-5 mir-1831 mir-2214 mir-2216 mir-2218.1 mir-2218.2 mir-229 mir-253 mir-271 mir-353 mir-354
mir-4920 mir-4932 mir-4936 mir-52 mir-53 mir-54 mir-55 mir-5549 mir-5595 mir-56 mir-60 mir-64 mir-65 mir-75 mir-80 mir-800 mir-8186.2 mir-8196.1 mir-8201 mir-8209 mir-87 mis-12 misc-1 mix-1 miz-1
mlc-5 mlcd-1 mma-1 mmab-1 mnk-1 moag-4 mob-2 mob-3 mocs-1 mog-1 mog-3 mog-4 mog-5 mom-1 mop-25.1 mppa-1 mppb-1 mpz-3 mpz-5 mrck-1 mre-11 mrg-1 mrp-5 mrpl-1 mrpl-12
mrpl-15 mrpl-17 mrpl-18 mrpl-19 mrpl-20 mrpl-23 mrpl-28 mrpl-32 mrpl-34 mrpl-35 mrpl-36 mrpl-37 mrpl-39 mrpl-40 mrpl-45 mrpl-47 mrpl-49 mrpl-55 mrpl-9 mrpr-1 mrps-12 mrps-15 mrps-16 mrps-17 mrps-18B
mrps-21 mrps-23 mrps-24 mrps-28 mrps-31 mrps-34 mrps-35 mrps-7 mrt-2 msp-52 msra-1 mtch-1 mtcu-2 mtg-1 mtm-3 mtm-5 mtm-9 mtrf-1L mtss-1 mtx-1 mut-15 myrf-1 myrf-2 mys-1 mys-4
mzt-1 nap-1 nape-1 nars-1 nas-10 nasp-1 nasp-2 natc-1 nath-10 nbet-1 nbs-1 ncap-1 ncs-2 ndab-1 ndab-2 ndc-80 ndk-1 ndua-1 ndua-13 ndua-2 ndua-8 ndub-3 ndub-8 nduc-2 nduf-11
nduf-2.2 nduf-6 nduf-7 nduf-9 ndus-8 nduv-3 ndx-6 ndx-7 ned-8 nefr-1 nep-26 nex-1 nfi-1 nfm-1 nfx-1 nfya-1 nfyc-1 ngat-1 nhl-2 nhr-119 nhr-121 nhr-132 nhr-135 nhr-142 nhr-178
nhr-228 nhr-255 nhr-256 nhr-32 nhr-35 nhr-47 nhr-48 nhr-49 nhr-56 nhr-58 nhr-64 nhr-66 nhr-68 nhr-69 nhr-8 nhr-80 nhr-85 nhr-86 nhx-5 nifk-1 nipa-1 nipi-3 nkat-3 nlp-4 nlt-1
nmad-1 nmat-2 nmt-1 noca-1 nog-1 nol-10 nol-16 nol-53 nol-56 nol-58 nola-3 nono-1 nonu-1 nop-1 nos-3 nosr-1 npp-1 npp-10 npp-11 npp-12 npp-13 npp-14 npp-16 npp-18 npp-19
npp-22 npp-27 npp-3 npp-6 npp-7 npp-8 npp-9 nprt-1 nra-2 nrd-1 nrde-2 nrde-4 nsf-1 nspc-17 nstp-10 nstp-6 nsun-1 nsun-5 ntl-11 ntl-2.1 ntl-4 nuaf-1 nubp-1 nucb-1 nucl-1
num-1 nuo-1 nuo-2 nuo-5 nuo-6 nurf-1 nxf-1 nxt-1 oga-1 ogt-1 orc-1 orc-3 orc-5 osgn-1 ostb-1 ostd-1 ostf-4 otub-2 paa-1 pabp-2 pafo-1 pak-2 pals-27 panl-3 pap-1
paqr-1 par-1 par-2 pas-1 pas-3 pas-4 pas-5 pas-7 pash-1 pat-4 pat-6 patr-1 pbrm-1 pbs-1 pbs-2 pbs-3 pbs-4 pbs-7 pcaf-1 pcca-1 pcf-11 pch-2 pck-2 pcmd-1 pcn-1
pcrg-1 pde-12 pde-2 pde-6 pdhb-1 pdhk-2 pdi-1 pdi-3 pdi-6 pdp-1 pdr-1 pdtf-1 pen-2 penr-1 perm-3 pes-9 pfd-1 pfd-3 pfd-4 pfd-5 pfd-6 pfs-2 pgph-2 pha-4 phaf-1
phb-1 phb-2 phf-10 phf-14 phf-15 phf-34 phip-1 phka-1 phm-2 pho-11 picd-1 pid-3 pifk-1A pifk-1B pig-1 pigb-1 pigm-1 pign-1 piit-1 pinn-1 pir-1 pir-2 pis-1 pisy-1 pix-1
pkc-3 pkd-2 pkhm-2 pld-1 plk-1 plp-1 plp-2 plpp-1.3 plrg-1 pmlr-1 pmp-3 pms-2 pnpt-1 pola-1 pole-1 pole-4 polh-1 polq-1 pop-1 popl-1 popl-7 ppcd-1 ppfr-1 ppgn-1 pph-4.1
pph-4.2 pph-5 ppk-1 ppk-3 ppm-1.A ppm-1.D ppm-1.G ppm-1.H ppm-2 pptr-2 pqbp-1.1 pqbp-1.2 pqn-20 pqn-21 pqn-27 pqn-39 pqn-41 pqn-51 pqn-53 pqn-59 pqn-68 pqn-70 pqn-71 pqn-80 pqn-87
praf-3 prcc-1 prel-3 pri-2 prmt-1 prmt-9 prp-18 prp-19 prp-31 prp-40 prp-8 prp-9 prpf-4 prx-1 prx-19 pry-1 psf-1 psme-4 ptp-2 ptpn-22 ptrn-1 puf-12 puf-9 pus-1 pvf-1
R01B10.2 R01B10.7 R01H2.8 R01H5.2 R01H5.t1 R02D3.8 R02E12.9 R02E12.t1 R02F2.1 R03G5.6 R03G8.4 R04A9.3 R04A9.t1 R04D3.t2 R04D3.t3 R04E5.16 R04E5.17 R04E5.9 R04E5.t5 R04E5.t6 R04F11.2 R04F11.5 R04F11.t1 R05D7.9 R05F9.14
R05F9.9 R05G6.5 R05H5.3 R06C1.10 R06C1.4 R06C1.8 R06F6.12 R06F6.8 R07E4.3 R07E4.5 R07E5.16 R07E5.7 R07G3.14 R07H5.16 R08D7.4 R106.6 R106.8 R107.5 R10D12.13 R10E11.10 R10E4.1 R11.t1 R11.t2 R11.t3 R11B5.11
R11B5.12 R11B5.3 R11B5.t1 R11B5.t2 R11H6.2 R12B2.6 R12B2.7 R12C12.13 R12C12.5 R12C12.6 R12C12.7 R12C12.8 R12E2.13 R12E2.17 R12E2.18 R13A5.16 R13A5.7 R13G10.5 R13H4.11 R13H8.4 R144.16 R148.3 R151.11 R151.12 R160.11
R166.10 R166.2 R186.3 R186.8 R53.11 R53.4 R53.9 R74.11 rab-1 rab-11.1 rab-14 rab-18 rab-39 rab-5 rab-6.2 rab-7 rab-8 rabn-5 rack-1 rad-23 rad-50 rad-51 rad-54.L2 rad-8 rae-1
ragc-1 ran-1 ran-3 ran-4 ran-5 rars-1 rbbp-5 rbc-1 rbc-2 rbd-1 rbg-1 rbg-2 rbg-3 rbm-12 rbm-25 rbm-28 rbm-3.1 rbm-3.2 rbm-39 rbm-5 rbm-7 rbmx-2 rbpl-1 rbr-2 rbx-1
rcat-1 rcor-1 rde-10 rde-2 rde-3 rde-4 rde-8 reps-1 rer-1 rfc-1 rfc-2 rfc-4 rfgp-1 rfgp-2 rfl-1 rfp-1 rga-1 rga-2 rga-4 rga-8 rgef-1 rgr-1 rgs-1 rgs-5 rha-1
rheb-1 rib-2 ric-19 ric-3 ric-7 rict-1 rif-1.1 rike-1 ril-1 ril-2 riok-1 riok-2 rme-1 rme-4 rme-8 rmh-2 rnf-1 rnf-121 rnh-2 rnp-2 rnp-6 rnr-1 rocf-1 rom-4 rom-5
romo-1 rpa-1 rpa-2 rpac-19 rpap-2 rpb-10 rpb-11 rpb-12 rpb-3 rpb-4 rpb-7 rpb-8 rpc-1 rpi-2 rpl-10a rpl-10L rpl-11.2 rpl-12 rpl-13 rpl-14 rpl-15 rpl-17 rpl-18 rpl-18A rpl-19
rpl-21 rpl-22 rpl-23 rpl-23A.2 rpl-24 rpl-26 rpl-27A rpl-28 rpl-29 rpl-3 rpl-31 rpl-32 rpl-34 rpl-35 rpl-35A rpl-36 rpl-36A rpl-37.1 rpl-37A rpl-38 rpl-39 rpl-4 rpl-41.2 rpl-5 rpl-6
rpl-7 rpl-7A rpl-8 rpl-9 rplp-0 rplp-2.1 rplp-2.2 rpn-11 rpn-12 rpn-13 rpn-2 rpn-3 rpn-5 rpn-6.1 rpn-7 rpn-9 rpoa-1 rpoa-12 rpr-1 rps-10 rps-11 rps-12 rps-13 rps-14 rps-15
rps-15A rps-17 rps-18 rps-19 rps-2 rps-20 rps-21 rps-23 rps-24 rps-25 rps-26 rps-27 rps-27A rps-28 rps-29 rps-3 rps-3A rps-4 rps-5 rps-6 rps-7 rps-8 rps-9 rpsa-1 rpt-1
rpt-2 rpt-3 rpt-4 rpt-5 rpt-6 rrsr-1 rsa-2 rsd-3 rsf-1 rsl-24D1 rsp-1 rsp-2 rsp-3 rsp-5 rsp-6 rsp-7 rsp-8 rsr-1 rsr-2 rsu-1 rsy-1 rtcb-1 rte-1 rte-2 rte-3
rtfo-1 rtw-5 rtw-6 rund-1 ruvb-1 ruvb-2 sac-2 sacm-1L sahd-1 sam-4 samt-1 san-1 sap-140 saps-1 sar-1 sas-4 sas-5 sas-6 sas-7 sax-1 sax-2 scav-3 scc-1 scc-2 scm-1
sco-1 scpr-1 scyl-1 sdc-1 sdc-2 sdha-1 sdhd-1 sds-22 sdz-1 sec-12 sec-15 sec-16A.1 sec-16A.2 sec-22 sec-23 sec-24.1 sec-3 sec-5 sec-61.A sec-61.B sec-61.G sec-62 sec-8 seip-1 sek-3
sel-10 sel-12 sel-5 sel-9 selt-1.1 sep-1 serp-1.1 serr-1 set-16 set-2 set-21 set-26 set-4 sftb-1 sftb-2 sftd-3 sgt-1 shc-1 sike-1 simr-1 sin-3 sip-1 sir-2.1 sir-2.2 ska-1
ska-3 skih-2 skpt-1 skr-1 skr-18 skr-19 slc-25A32 slc-25A42 slc-25A51 slc-36.1 sld-2 slmp-1 slrp-1 sls-2.1 sls-2.13 sls-2.14 sls-2.15 sls-2.16 sls-2.17 sls-2.18 sls-2.19 sls-2.2 sls-2.4 sls-2.5 sls-2.7
sls-2.8 sls-2.9 sluh-7 sly-1 sma-4 sma-9 smap-1 smc-3 smc-4 smc-5 smc-6 smcl-1 smcr-8 smg-2 smg-8 smgl-2 smn-1 smo-1 smr-1 smrd-1 sms-2 sms-3 smu-1 smu-2 smy-2
smy-3 sna-2 sna-3 snap-1 snf-10 snf-6 snpc-4 snpn-1 snr-1 snr-2 snr-3 snr-4 snr-6 snr-7 snrp-3 snrp-40.1 snt-2 snu-13 snu-23 snu-66 snx-1 snx-13 sod-1 sod-2 sop-2
sop-3 sor-3 sorf-1 spas-1 spat-1 spat-2 spat-3 spc-1 spcs-2 spcs-3 spd-1 spd-2 spd-5 spds-1 spe-36 spe-39 spe-48 spe-6 spe-9 spg-7 spgt-1 sph-1 spig-12 spig-16 spig-18
spin-4 spk-1 spn-4 spo-11 spop-1 spp-26 spp-3 spr-1 spr-2 sptf-2 sqd-1 sqv-3 srbc-38 srd-44 srdf-3 sre-1 sre-23 srh-16 srh-2 srh-267 srh-269 srh-89 sri-5 srm-3 srpa-68
srpa-72 srpr-1.2 srpr-2.2 srr-10 srrt-1 srx-89 srz-97 ssb-1 ssl-1 ssup-72 sta-1 stau-1 stc-1 sti-1 stl-1 stn-2 strl-1 strm-1 strt-7 suca-1 sucl-1 suco-1 suds-3 sup-21 sup-24
sup-28 sup-35 sup-39 sup-46 sup-5 sup-6 sup-7 supr-1 sur-2 sur-5 sur-7 sut-1 swp-1 sws-1 swsn-1 swsn-3 swsn-4 swsn-6 swsn-7 swsn-9 swt-4 syf-1 syf-2 syf-3 sym-3
sym-4 symk-1 syp-3 syp-4 sys-1 syx-5 szy-20 T01B4.6 T01B4.7 T01B4.t1 T01B4.t2 T01B4.t3 T01C1.9 T01C1.t1 T01G1.t2 T01H3.3 T01H3.5 T01H3.7 T02C12.6 T02C5.1 T02E1.2 T02E1.9 T02G6.12 T02G6.t1 T03E6.13
T03E6.t1 T03F1.12 T03F7.14 T03F7.8 T03G6.5 T03G6.6 T03G6.t1 T04A8.17 T04A8.8 T04C10.7 T04C10.8 T04C10.9 T04C12.18 T04C12.24 T04C9.10 T04D3.10 T04D3.5 T04D3.t1 T04D3.t2 T04D3.t3 T04D3.t4 T04F8.15 T04F8.2 T04F8.t1 T05A12.3
T05A12.4 T05A12.7 T05A6.15 T05A7.6 T05A8.9 T05B11.10 T06A10.107 T06C12.16 T06D8.11 T06D8.12 T06D8.13 T06D8.17 T06D8.9 T06E8.4 T06G6.13 T06G6.15 T06H11.17 T06H11.18 T06H11.t2 T07A9.12 T07A9.15 T07D3.12 T07D4.5 T07E3.4 T07F10.3
T07F8.4 T07G12.14 T07H6.t1 T07H6.t2 T08A9.15 T08A9.t1 T08B2.13 T08B2.14 T08B2.t1 T08B6.64 T08G5.11 T08G5.18 T08G5.3 T09A5.15 T09B4.t1 T09B4.t2 T09B9.4 T09F3.4 T10B10.11 T10B10.4 T10B5.13 T10B5.3 T10B5.4 T10B9.11 T10B9.12
T10E9.2 T10E9.8 T12G3.2 T12G3.9 T13C5.6 T13F2.2 T13F2.6 T13H2.6 T13H2.7 T13H2.8 T13H2.9 T14B4.3 T14B4.9 T14B4.t1 T14F9.13 T14F9.2 T14F9.t1 T14G11.1 T14G8.3 T15B12.t1 T16D1.t1 T16G1.18 T16G1.9 T18D3.1 T18D3.9
T18D3.t1 T19A6.1 T19B4.8 T19B4.9 T19C4.11 T19C4.16 T19C4.17 T19C4.19 T19C4.t1 T19E7.22 T19E7.25 T19E7.26 T19E7.29 T19F4.5 T19H5.4 T20B12.3 T20D4.13 T20F7.1 T21B4.18 T21B4.19 T21B4.t1 T21C12.9 T21E3.2 T22A3.11 T22A3.t1
T22C1.1 T22C1.11 T22C1.12 T22C1.17 T22C1.5 T22F3.2 T22F3.t2 T22F7.t1 T23F1.8 T23F1.9 T23F1.t1 T23F1.t2 T23F11.10 T23F6.3 T23G11.11 T23G11.12 T23H2.3 T23H4.t1 T24B8.12 T24B8.22 T24B8.7 T24D1.2 T24D1.6 T24G10.2 T24H10.1
T24H10.11 T24H7.6 T25B6.10 T25B6.t2 T25C12.7 T25D1.t1 T25D3.4 T25D3.6 T25D3.7 T25E4.1 T25E4.3 T25E4.t1 T26A5.10 T26A8.4 T26A8.6 T26C11.10 T26C11.9 T26C11.t1 T26E3.4 T26G10.1 T27A1.1 T27A3.12 T27A3.9 T27A8.8 T27D1.4
T27E9.2 T28B4.14 T28B4.t1 T28B8.1 T28C12.t1 T28C6.7 T28D6.10 T28D6.11 T28D6.13 T28D6.15 T28D6.6 T28D6.t1 T28D6.t2 T28F2.1 T28F2.2 T28F2.t1 T28F4.1 T28F4.4 T28F4.7 taap-1 tads-1 taf-10 taf-11.1 taf-11.3 taf-12
taf-3 taf-4 taf-6.2 taf-7.2 taf-8 tag-123 tag-124 tag-266 tag-267 tag-280 tag-281 tag-294 tag-30 tag-322 tag-325 tag-335 tag-340 tag-342 tag-353 tag-65 tag-72 tag-77 tap-1 tars-1 tasp-1
tax-6 tba-2 tbb-1 tbc-1 tbc-11 tbc-14 tbc-20 tbc-3 tbcb-1 tbcd-1 tbg-1 tcab-1 tcer-1 tdp-1 tdpt-1 tebp-2 teg-1 teg-4 tex-2 tfg-1 tftc-1 thoc-2 thoc-3 thoc-5 thoc-7
thum-1 tiar-1 tif-1A tim-1 timm-23 tin-13 tin-9.1 tin-9.2 tipn-1 tir-1 tkt-1 tlf-1 tmbi-4 tmed-10 tmed-3 tmem-107 tmem-131 tmem-39 toc-1 tofu-1 tofu-5 tom-1 tomm-20 tomm-7 top-2
tos-1 tost-1 tpp-2 tra-4 tram-1 trap-1 trap-2 trap-3 tre-1 trm-1 trm-2A trpp-10 trr-1 try-3 try-5 tsn-1 tsp-12 tsp-21 tspo-1 tsr-2 ttb-1 ttc-17 ttc-4 ttc-5 ttc-7
ttll-4 ttr-37 ttx-7 tub-2 tufm-1 tufm-2 twk-10 twk-13 twk-21 twk-5 txbp-3 txdc-9 tyr-3 uaf-2 uba-1 uba-2 uba-5 ubc-12 ubc-18 ubc-19 ubc-25 ubc-3 ubc-6 ubc-7 ubc-9
ubh-4 ubl-5 ubq-2 ubql-1 ubr-4 ubr-5 ubxn-1 ubxn-2 ubxn-6 ucr-1 ucr-2.1 ucr-2.2 uev-1 ufbp-1 ufd-2 ufd-3 ufm-1 uggt-1 umps-1 unc-108 unc-112 unc-115 unc-14 unc-16 unc-18
unc-23 unc-31 unc-32 unc-33 unc-40 unc-45 unc-50 unc-59 unc-61 unc-69 unc-78 unc-85 unc-94 uncp-18 ung-1 unk-1 uri-1 urm-1 use-1 uso-1 usp-14 usp-3 usp-39 usp-4 usp-46
usp-48 usp28 utp-20 utx-1 vab-10 vab-19 vbh-1 VC5.2 vdac-1 VF15C11L.1 VF15C11L.2 VF23B12L.1 vha-1 vha-10 vha-12 vha-13 vha-15 vha-16 vha-19 vha-3 vha-4 vha-8 vha-9 vhl-1 vig-1
vkmt-1 vnut-1 vpr-1 vps-13D vps-15 vps-20 vps-24 vps-25 vps-28 vps-32.1 vps-33.1 vps-33.2 vps-37 vps-39 vps-4 vps-45 vps-50 vps-51 vps-60 vps-72 vtip-1 W01C8.13 W01C8.5 W01C9.6 W01D2.3
W01D2.7 W01D2.8 W01D2.9 W01G7.4 W01H2.11 W02B3.3 W02D9.2 W02F12.11 W02G9.7 W02G9.9 W02G9.t1 W02G9.t2 W02H3.t1 W02H5.11 W02H5.17 W02H5.2 W03A5.2 W03B1.5 W03C9.11 W03C9.5 W03C9.9 W03C9.t1 W03F8.4 W03F9.1 W03F9.2
W03G11.t1 W03H9.2 W04A8.6 W04B5.3 W04B5.5 W04C9.2 W04C9.4 W04C9.6 W04D12.2 W04D2.14 W04D2.4 W04D2.7 W05B2.8 W05H12.4 W05H7.1 W05H9.4 W06B11.7 W06B11.9 W06D4.3 W06D4.9 W06D4.t1 W06F12.5 W06F12.8 W06H8.15 W06H8.16
W06H8.5 W07E11.1 W07E11.7 W07E6.5 W08E12.7 W08E3.4 W08F4.3 W08G11.6 W09B6.4 W09C5.1 W09C5.9 W09D10.5 W09D6.10 W09D6.t1 W09D6.t2 W09G10.t1 W10C8.12 W10C8.14 W10C8.8 wac-1.1 wago-4 wapl-1 WBGene00007069 WBGene00019359 WBGene00021803
WBGene00195249 wbp-4 wdfy-2 wdfy-3 wdr-12 wdr-46 wdr-48 wdr-5.1 wdr-5.2 wdr-5.3 wdr-60 wee-1.3 wht-3 wip-1 wrb-1 wrm-1 wrt-3 wshc-2 wshc-4 wve-1 wwp-1 xbp-1 xbx-6 xnd-1 xnp-1
xpa-1 xpb-1 xpf-1 xpo-3 xpo-7 xrep-4 Y104H12A.t1 Y105C5A.1268 Y105C5A.1272 Y105C5B.t1 Y105C5B.t4 Y105E8A.20 Y105E8B.7 Y106G6D.5 Y106G6E.7 Y106G6H.16 Y106G6H.6 Y110A2AL.18 Y110A2AL.t1 Y110A2AL.t2 Y110A2AR.1 Y110A7A.23 Y110A7A.9 Y111B2A.12 Y111B2A.25
Y111B2A.33 Y111B2A.34 Y116A8A.10 Y116A8C.50 Y116A8C.9 Y116F11A.8 Y116F11A.9 Y116F11A.t1 Y119C1A.1 Y119C1B.10 Y119D3B.12 Y119D3B.24 Y119D3B.t1 Y17D7C.3 Y17G7B.12 Y17G7B.18 Y17G7B.24 Y17G7B.25 Y17G9B.5 Y18D10A.3 Y18D10A.4 Y22D7AL.10 Y22F5A.9 Y23H5A.9 Y23H5B.10
Y23H5B.13 Y23H5B.7 Y24D9A.10 Y24D9A.9 Y24F12A.1 Y25C1A.13 Y25C1A.8 Y25C1A.t1 Y25C1A.t2 Y32B12B.2 Y32B12B.4 Y32F6B.7 Y32G9A.13 Y32G9A.2 Y32H12A.8 Y34B4A.15 Y34B4A.7 Y34D9A.3 Y34D9A.8 Y37A1B.332 Y37A1B.333 Y37A1B.334 Y37A1B.336 Y37A1B.337 Y37A1B.t1
Y37B11A.3 Y37B11A.5 Y37E11AL.3 Y37E11AM.2 Y37E11B.5 Y37E11B.6 Y37E11C.3 Y37E3.20 Y37E3.21 Y37E3.22 Y37E3.27 Y37E3.29 Y37H2A.16 Y38A10A.10 Y38A10A.8 Y38E10A.22 Y38E10A.24 Y38E10A.30 Y38E10A.33 Y38E10A.t1 Y38F2AL.10 Y38F2AL.12 Y38F2AL.8 Y38F2AR.14 Y38F2AR.16
Y38F2AR.17 Y38H8A.10 Y39A1A.21 Y39A1A.22 Y39A1A.24 Y39A1A.29 Y39A1A.t1 Y39A3CL.3 Y39A3CL.4 Y39A3CL.7 Y39B6A.3 Y39B6A.34 Y39B6A.37 Y39B6A.43 Y39B6A.5 Y39B6A.70 Y39B6A.81 Y39B6A.t10 Y39B6A.t9 Y39E4B.6 Y39G10AR.11 Y39G10AR.24 Y39G10AR.26 Y39G10AR.9 Y39G8B.1
Y39G8B.12 Y39G8B.2 Y40B1A.5 Y40C5A.16 Y40C5A.17 Y40C5A.20 Y40C5A.21 Y41C4A.11 Y41C4A.23 Y41C4A.9 Y41D4A.4 Y41D4A.6 Y41D4B.4 Y41E3.1 Y41E3.459 Y41E3.8 Y42H9AR.1 Y42H9AR.4 Y43B11AR.7 Y43D4A.5 Y43D4A.t1 Y43D4A.t2 Y43F4A.5 Y43F4A.6 Y43F4A.t2
Y43F8B.2 Y43F8C.22 Y45F10D.7 Y45G12B.2 Y46E12BL.2 Y46G5A.18 Y46G5A.40 Y47D3A.1 Y47D3A.14 Y47G6A.14 Y47H9C.14 Y47H9C.8 Y48A6B.3 Y48A6C.4 Y48B6A.21 Y48C3A.20 Y48C3A.25 Y48G10A.2 Y48G1A.1 Y48G1A.7 Y48G8AL.13 Y48G8AL.17 Y48G8AL.18 Y48G8AL.19 Y48G8AR.4
Y49A10A.2 Y49E10.16 Y49E10.21 Y49E10.32 Y49E10.36 Y49E10.t1 Y49F6B.2 Y49F6B.8 Y4C6B.3 Y4C6B.98 Y4C6B.t1 Y50D4A.1 Y50D4A.4 Y50D4A.5 Y50D4C.5 Y51F10.7 Y51H4A.939 Y51H4A.t4 Y51H7BR.9 Y51H7BR.t1 Y51H7C.7 Y52B11A.3 Y53C10A.17 Y53C10A.18 Y53C10A.6
Y53C12A.11 Y53C12A.6 Y53C12B.1 Y53F4B.11 Y53F4B.47 Y53F4B.48 Y53F4B.54 Y53F4B.58 Y53F4B.9 Y53G8AM.8 Y53G8AR.6 Y53G8AR.8 Y53G8B.3 Y53G8B.t9 Y53H1A.2 Y54E10A.10 Y54E10A.11 Y54E10A.6 Y54E10BR.2 Y54E5A.5 Y54F10BM.13 Y54F10BM.9 Y54G11A.17 Y54G11A.2 Y54G11A.7
Y54G11A.9 Y54G2A.26 Y54G2A.40 Y54G2A.44 Y54G2A.45 Y54G2A.58 Y54G2A.65 Y54G2A.70 Y54G2A.t2 Y54G2A.t3 Y54G2A.t5 Y54G9A.17 Y54G9A.7 Y55B1AR.2 Y55D9A.2 Y55F3AR.2 Y55F3BR.1 Y55F3BR.15 Y55F3BR.16 Y55F3BR.17 Y55F3BR.19 Y55F3BR.6 Y55F3BR.9 Y55F3BR.t1 Y56A3A.31
Y56A3A.33 Y57A10A.38 Y57E12AL.1 Y57E12AL.6 Y57G11B.4 Y57G11B.t1 Y57G11C.1146 Y57G11C.3 Y57G11C.t1 Y59A8B.24 Y59A8B.37 Y59C2A.2 Y59C2A.3 Y59E1B.5 Y59E1B.t2 Y59E9AL.36 Y61A9LA.10 Y61A9LA.12 Y62E10A.20 Y62E10A.3 Y62F5A.12 Y65A5A.1 Y65A5A.25 Y65A5A.26 Y65A5A.t1
Y65A5A.t2 Y65A5A.t4 Y65B4A.8 Y65B4BR.10 Y66D12A.10 Y66D12A.21 Y66D12A.24 Y66D12A.8 Y67A10A.14 Y67D2.2 Y67D2.5 Y67H2A.10 Y67H2A.2 Y69A2AR.18 Y69A2AR.38 Y69A2AR.39 Y69A2AR.41 Y69A2AR.t2 Y69E1A.15 Y69H2.7 Y70C5A.5 Y70C5A.t1 Y71A12B.30 Y71A12B.31 Y71D11A.7
Y71F9AL.19 Y71F9AL.21 Y71F9AL.9 Y71F9AM.7 Y71F9B.6 Y71F9B.9 Y71G12A.4 Y71G12B.10 Y71G12B.13 Y71G12B.30 Y71G12B.35 Y71G12B.37 Y71G12B.44 Y71H10A.3 Y71H10A.4 Y71H2AM.20 Y71H2AM.3 Y71H2AM.6 Y71H2AM.t1 Y71H2B.8 Y73B3A.23 Y73B6BL.283 Y73B6BL.29 Y73B6BL.t1 Y73C8B.3
Y73C8B.9 Y73E7A.1 Y73E7A.6 Y73F8A.1165 Y73F8A.1173 Y73F8A.26 Y73F8A.t1 Y74C9A.6 Y75B12B.11 Y75B12B.12 Y75B12B.16 Y75B8A.18 Y75B8A.19 Y75B8A.23 Y75B8A.31 Y75B8A.49 Y76A2B.8 Y76A2B.9 Y76B12C.6 Y77E11A.7 Y7A5A.19 Y7A5A.t2 Y7A5A.t3 Y7A9D.62 Y7A9D.63
Y7A9D.65 Y7A9D.66 Y7A9D.t2 Y7A9D.t3 Y81G3A.1 Y82E9BR.19 Y82E9BR.27 Y82E9BR.3 Y82E9BR.30 Y82E9BR.t1 Y87G2A.1 Y87G2A.18 Y92C3A.5 Y92C3A.t3 Y92H12A.5 Y92H12A.8 Y92H12A.t1 Y92H12BM.1 Y92H12BR.2 Y92H12BR.3 Y94H6A.10 Y94H6A.3 Y94H6A.5 Y94H6A.t1 Y95B8A.13
Y95B8A.6 Y95B8A.t1 Y97E10C.1 Y97E10C.t1 yars-2 yif-1 yju-2 ymel-1 zak-1 ZC13.1 ZC204.13 ZC204.14 ZC21.10 ZC328.5 ZC404.17 ZC412.12 ZC412.5 ZC412.t1 ZC412.t2 ZC443.3 ZC443.8 ZC449.10 ZC449.t1 ZC455.14 ZC455.t1
ZC477.3 ZC506.1 ZC518.8 zen-4 zfp-1 zfp-3 zfr-1 zfyv-19 zhit-1 zip-1 zip-11 zip-3 zip-4 zip-9 zipt-11 zipt-7.2 zipt-9 ZK1010.10 ZK1067.10 ZK1067.t1 ZK1098.13 ZK1127.5 ZK1127.6 ZK1321.4 ZK154.4
ZK154.5 ZK154.6 ZK154.t3 ZK154.t4 ZK154.t5 ZK20.8 ZK20.9 ZK262.17 ZK262.t1 ZK265.10 ZK265.11 ZK287.11 ZK287.7 ZK377.13 ZK418.5 ZK470.11 ZK484.10 ZK484.11 ZK484.6 ZK484.9 ZK507.t1 ZK512.2 ZK512.4 ZK512.8 ZK546.18
ZK563.8 ZK563.t1 ZK593.13 ZK593.14 ZK622.4 ZK622.8 ZK622.t1 ZK632.10 ZK632.11 ZK632.2 ZK632.4 ZK632.9 ZK637.14 ZK637.19 ZK637.6 ZK643.2 ZK643.5 ZK643.9 ZK678.11 ZK678.t1 ZK686.2 ZK688.5 ZK697.16 ZK783.8 ZK783.t1
ZK795.2 ZK795.3 ZK816.3 ZK816.8 ZK816.9 ZK822.t1 ZK829.7 ZK858.6 ZK892.3 ZK897.4 ZK897.9 ZK899.10 ZK899.9 ZK899.t1 ZK945.12 ZK945.13 ZK970.10 ZK970.11 ZK973.1 ZK973.11 ZK973.8 ZK994.11 ZK994.7 ZK994.9 ZK994.t2
ZK994.t3 znf-598 zoo-1 ztf-13 ztf-18 ztf-23 ztf-27 ztf-3 ztf-7 ztf-9 zwl-1 zyg-1 zyg-8 zyg-9
